microRNA set: Cebpg
Species: Mus musculus
Database: miEAA, TransmiR Transcription factors precursor

microRNAs (4):
- mmu-mir-7064
- mmu-mir-12180
- mmu-mir-101c
- mmu-mir-3473d
